Transcription factor: IRF6 (interferon regulatory factor 6)
Species: Homo sapiens
Database: ChEA3 tissue library, adipose
Content: genes co-expressed with the factor in samples of this tissue

Co-expressed genes (300):
SYT13, UGT2A3, TMEM61, SYT16, UGT2B7, SLC17A6, MGAM2, SLC38A3, RUNDC3A, KCNJ10, ESRRAP2, SLC6A19, TJP3, SLC6A17, NKX6-2, CFAP47, KHDRBS2, ZCCHC18, GAD1, SERTM2, MATN1, KCNQ2, YTHDF3, CLVS2, LY6D,
CALML3, PYY2, KCNN2, LYPD8, EVX1, CLCA4, LINC00674, ANKRD62P1, RP13-210D15.4, TMEM184A, FAM3D, TRIM26BP, VPS11, RP11-353N4.5, RP1-37E16.12, RP11-481L19.3, CHRM1, RBFOX1, ATP13A4, RP11-403F21.4, TDH, RP11-508N22.9, SI, LCT, KRTAP5-2,
CTXN2, UGT2B17, PDE4DIPP4, APOA4, SLC39A12, DPPA2P4, ZCCHC12, RP11-343C2.7, RP11-23J9.6, LGALS9DP, VSTM2A, RP11-145E5.5, KCNJ4, PYY, SPINK7, RAB3A, CTNNA2, CEACAM20, ALPI, RP11-123K3.4, AC004381.8, KCNC2, C3orf85, CTD-2666L21.1, GRM5,
OVOL1, BRINP3, OR52H2P, MRPL35P3, BMS1P4, CPLX3, RP11-885B4.2, CCDC175, CTD-2285G11.1, CTD-2207L17.1, RP11-586K12.13, DDN, GLUD1P2, PARP4P3, RP11-403I13.9, TRIM31, CTC-295J13.3, PPP1R2P1, AP005242.1, HCG22, NR2E3, XX-FW81066F1.2, RP11-84A14.6, RP11-672F9.1, CEP164P1,
RP11-403I13.4, ZP3RP, UBE2L2, GLUD1P6, RP11-15B24.3, RP11-407P15.1, KCNK4, SLC68A1, RP11-303G3.6, ZNF705A, RP11-795F19.5, MT1X, DEFB109B, FAM25A, CDH9, CA7, HSFY2, RP11-404P21.9, CYP4A26P, AC005779.2, FSTL5, OR6F1, ANTXRLP1, PTP4A1P6, ENPP7P4,
SIGLEC22P, AL365273.1, RP5-937E21.8, ENPP7P3, PGBD4P3, ACMSD, ANKRD18CP, RP11-392E22.5, RP11-741G21.1, AC144568.4, GCSHP3, HNRNPA1P7, MRPL42P4, ANKFN1, RFPL1, GPR79P, CTD-2313N18.7, HMGN2P27, NUS1P2, PFN1P3, LA16C-60H5.7, RP11-1223D19.2, PFN1P4, SPDYE18, CYP4A27P,
RP11-382B18.5, AC016582.2, RP11-613H2.1, OR5BA1P, RP11-433C9.3, ENPP7P1, CTD-2547E10.6, CTC-250P20.2, CSPG4P5, RP13-210D15.9, ACSM5P1, RP11-553K23.2, RAB40AL, CRNN, AGAP13P, RP11-77K12.5, RP4-614O4.11, TRGV1, LMAN1L, OR8T1P, UPK1A, RP3-465N24.5, AF001550.9, SPTLC1P1, CCDC196,
RGS8, RP11-697N18.3, RP11-402G3.3, CD99P1, RP11-74C1.2, RP11-343C2.9, RPL7P42, DASS-23B5.1, CKS1BP7, RPS10P14, AC000095.12, ARSLP1, RP11-1223D19.1, LDC1P, RP11-474N8.9, SMIM31, ALPP, AC092835.2, RP11-213G2.1, PPP1R2, RP11-193F5.4, RP11-157L3.6, RPL23AP51, SMURF2P1, LRRC7,
RP11-330M2.4, RP11-96L14.7, GPR61, OR2A4, DUXAP8, INHCAP, RP11-262H14.11, RP11-307N16.6, RP11-55J15.2, DEFA6, PRSS51, OR6E1P, ST3GAL1P1, RP4-533D7.3, ZBTB45P1, IFITM4P, MIPEPP3, TMEM238L, RP11-260N14.1, ACSM4, MBL3P, CCL27, RP11-401E9.3, RP11-157F24.1, SCAMP1,
RP11-6B6.3, OR3A3, RP11-605P22.1, RP3-391O22.3, KNOP1P1, BMS1P7, RP11-402G3.5, RSU1P2, RP11-392E22.9, ZNF705EP, RPS21P4, RNASE7, RP11-119J18.1, RP11-686G8.1, SMIM2, CCDC150P1, COX7BP2, GLYCAM1, PPP1R2P4, EEF1DP2, RNY4P13, TMEM191C, AC007272.3, BMS1P12, RP11-454P7.3,
RP11-113C12.4, RP11-848G14.2, NBPF5P, PFN1P6, DEFB109A, BMS1P17, PPP1R2P2, RP1-172N19.1, ANOS2P, NDP, RPL23AP11, RP11-23J9.7, TMEM191B, FAM91A3P, RP11-425L10.1, MS4A15, SRP54-AS1, BP-2171C21.2, GIMD1, PTMAP4, CATSPERZ, RP11-248C1.3, FAM25BP, TRPC5OS, TPTE2P5,
HMGN2P38, STRIP1, FAM90A12, PARGP1, H3P4, AC025263.3, KRT18P12, RP11-529H20.3, TUBA3D, RP11-64D22.5, RP11-505K9.4, AC055876.1, RP5-1059H15.1, CCDC192, DMBT1, SERPINA15P, RPSAP41, RPL23AP53, AC096579.13, WASHC2FP, TSGA13, AC129778.2, CTB-167G5.6, CDX1, UBE2Q2P6
